Organism: Homo sapiens
Source: Harmonizome dataset GeneSigDB Published Gene Signatures
Set type: PubMedID
Association: gene-PubMedID associations by PubMedID of publication reporting gene signature
Measurement: association by data aggregation

Genes (37):
- ODF2 (outer dense fiber of sperm tails 2)
- CD83 (CD83 molecule)
- CD4 (CD4 molecule)
- GBA2 (glucosylceramidase beta 2)
- BNIP3L (BCL2 interacting protein 3 like)
- CAPZB (capping actin protein of muscle Z-line subunit beta)
- CD3D (CD3 delta subunit of T-cell receptor complex)
- CD14 (CD14 molecule)
- CD8A (CD8 subunit alpha)
- INHBA (inhibin subunit beta A)
- AKTIP (AKT interacting protein)
- IFI27 (interferon alpha inducible protein 27)
- CSNK1E (casein kinase 1 epsilon)
- TXK (TXK tyrosine kinase)
- PRRC2B (proline rich coiled-coil 2B)
- EBI3 (Epstein-Barr virus induced 3)
- SHMT2 (serine hydroxymethyltransferase 2)
- PROX1 (prospero homeobox 1)
- PPIF (peptidylprolyl isomerase F)
- PTEN (phosphatase and tensin homolog)
- PTPRA (protein tyrosine phosphatase receptor type A)
- CD86 (CD86 molecule)
- IRF2 (interferon regulatory factor 2)
- FCGR3A (Fc gamma receptor IIIa)
- LTA4H (leukotriene A4 hydrolase)
- APP (amyloid beta precursor protein)
- FOXN3 (forkhead box N3)
- EHD1 (EH domain containing 1)
- TIA1 (TIA1 cytotoxic granule associated RNA binding protein)
- UBE2D3 (ubiquitin conjugating enzyme E2 D3)
- JAK1 (Janus kinase 1)
- PHKG2 (phosphorylase kinase catalytic subunit gamma 2)
- IL23A (interleukin 23 subunit alpha)
- SMAD3 (SMAD family member 3)
- ITGAL (integrin subunit alpha L)
- ACTG1 (actin gamma 1)
- SIGMAR1 (sigma receptor chaperone 1)

Gene list: 12097256-Table2
Study: PMID:12097256
Link: http://genesigdb.org/genesigdb/signaturedetail.jsp?signatureId=12097256-Table2
